# endoplasmic reticulum tubular network membrane

Organism: Danio rerio
Source: Gene Ontology annotations
Aspect: cellular component
Evidence codes: IEA electronic annotation; ISS sequence or structural similarity

The membrane of the endoplasmic reticulum tubular network.

Genes annotated directly (3):
- lnpkb (lunapark, ER junction formation factor b): located in, ISS
- lnpka (lunapark, ER junction formation factor a): located in, ISS
- zgc:158270 (zgc:158270): located in, IEA

Identifier: GO:0098826
Parent terms: is a endoplasmic reticulum membrane; part of endoplasmic reticulum tubular network
